# eyelet photoreceptor cell

Organism: Drosophila melanogaster
Source: FlyBase phenotype annotations (phenotypic class, or the anatomical structure affected)

Cholinergic, rhabdomeric photoreceptor cell of the eyelet (Yasuyama and Meinertzhagen, 1999). It expresses Rh6 and is green light-sensitive (Jean-Guillaume and Kumar, 2022). It develops from an Rh5 photoreceptor of the larval Bolwig organ, which changes its Rhodopsin expression during pupal development (Jean-Guillaume and Kumar, 2022). Its functions in the entrainment of the circadian clock (Helfrich-Forster et al., 2002). Its axon terminates in the accessory medulla (Helfrich-Forster et al., 2007). There are four of these cells per eyelet (Jean-Guillaume and Kumar, 2022).

Genes whose perturbation gives this phenotype (1):
- gl (glass): gl<60j> PMID:11343659

Identifier: FBbt:00005740
Synonyms: H-B eyelet photoreceptor; HBeyelet
Parent terms: is a sensory organ cell; is a rhabdomeric photoreceptor cell; is a accessory medulla neuron; is a adult cholinergic neuron; is a adult sensory neuron; is a adult PNS neuron
